Organism: Drosophila melanogaster
Source: Alliance of Genome Resources curated wild-type expression

Genes expressed here (1):
- ham (hamlet): (embryonic stage 10, in situ reporter) PMID:28392108; (embryonic stage 16, in situ reporter) PMID:28392108; 9 more

Structure: mesothoracic neuroblast NB3-5
Any neuroblast NB3-5 (FBbt:00001375) that is part of some mesothoracic segment (FBbt:00000018).
Identifier: FBbt:00049174
Synonyms: mesothoracic neuroblast 9; mesothoracic neuroblast NB3-5; neuroblast 9 of mesothoracic segment; neuroblast NB3-5 of mesothoracic segment; T2 neuroblast 9; T2 neuroblast NB3-5
Parent terms: is a thoracic neuroblast NB3-5; part of mesothoracic segment
